# D-glucose transmembrane transport

Organism: Homo sapiens
Source: Gene Ontology annotations
Aspect: biological process
Evidence codes: IBA biological aspect of ancestor; IDA direct assay; IEA electronic annotation; IMP mutant phenotype; ISS sequence or structural similarity; NAS non-traceable author statement; TAS traceable author statement

The process in which D-glucose is transported across a membrane.

Genes annotated directly (19):
- PPARD (peroxisome proliferator activated receptor delta): involved in, NAS PMID:15793256
- PPBP (pro-platelet basic protein): involved in, TAS PMID:4005226
- SLC2A1 (solute carrier family 2 member 1): involved in, IDA PMID:1429721; IDA PMID:18245775; IMP PMID:21791420; IDA PMID:2211693; 4 more
- SLC2A10 (solute carrier family 2 member 10): involved in, NAS PMID:11247674; IBA
- SLC2A11 (solute carrier family 2 member 11): involved in, IDA PMID:11583593; IDA PMID:12175779; IDA (occurs in plasma membrane) PMID:17710649
- SLC2A12 (solute carrier family 2 member 12): involved in, IBA
- SLC2A14 (solute carrier family 2 member 14): involved in, IDA PMID:28971850; IEA
- SLC2A2 (solute carrier family 2 member 2): involved in, IDA PMID:23396969; IDA PMID:28083649; IDA PMID:29548810; TAS PMID:8027028; 2 more
- SLC2A3 (solute carrier family 2 member 3): involved in, TAS PMID:1695905; IDA PMID:26176916; IDA (occurs in plasma membrane) PMID:8457197; IEA
- SLC2A4 (solute carrier family 2 member 4): involved in, TAS PMID:12556481; TAS PMID:2649253; IEA; ISS
- SLC2A5 (solute carrier family 2 member 5): involved in, TAS PMID:1695905
- SLC2A6 (solute carrier family 2 member 6): involved in, ISS
- SLC2A7 (solute carrier family 2 member 7): involved in, IDA PMID:29548810
- SLC2A8 (solute carrier family 2 member 8): involved in, TAS PMID:10671487; ISS; IBA
- SLC2A9 (solute carrier family 2 member 9): involved in, NAS PMID:10860667; IDA (occurs in plasma membrane) PMID:18842065
- SLC45A1 (solute carrier family 45 member 1): involved in, IMP PMID:28434495; IEA
- SLC5A1 (solute carrier family 5 member 1): acts upstream of or within, IMP PMID:8563765 | involved in, IDA PMID:8836035
- SLC5A2 (solute carrier family 5 member 2): involved in, IEA
- SLC5A3 (solute carrier family 5 member 3): involved in, ISS

Shown not to apply (3):
- SLC2A9 : involved in, IDA PMID:28083649
- SLC2A7 : involved in, IDA PMID:28083649
- SLC2A6 : involved in, IDA PMID:30431159

Complexes and other annotated entities (1):
- Glucose transporter complex 1: involved in, IDA PMID:1429721

Further genes annotated to more specific terms (11):
ACACB, DHRS7C, HNF1A, PDZK1IP1, RAB4B, SLC27A1, SLC27A4, SLC5A4, SLC60A2, TRARG1, ZDHHC7

Identifier: GO:1904659
Synonyms: glucose transmembrane transport
Parent terms: is a hexose transmembrane transport
Child terms with annotated genes: renal D-glucose absorption (4); D-glucose import across plasma membrane (23)
